Organism: Homo sapiens
Source: Harmonizome dataset GO Biological Process Annotations 2015
Set type: biological process

Genes (710):
FLT3 ANGPT1 CAMK2N1 SPRED1 TTN SMPD1 SAA1 TRIM27 RAPGEF3 IL6 SPRED2 STRADA DBNDD2 PPP2R3C BRAF PSEN2 IGFBP1 LCP2 BLM SBK2 STK38 MAP3K9 ERBB2 NGF PIK3CA
BAK1 PPEF2 CCNB1 NTF3 KITLG DDX11 NTRK3 THBS1 DNAJB11 GPS2 STK3 ZFYVE28 VAPB SERP1 RAF1 TGFA CSPG4 NKX3-1 PSRC1 MTOR TARBP2 MT3 P2RX7 ADD1 INSR
DAB2 MACROH2A1 ADIPOQ MAP3K8 THY1 ADRA2B FGFR1 VLDLR DNAJB9 TNIK CDC37 TNXB MIF ATF6 EREG AIDA RIPK2 ADCY6 GSTP1 GSK3A CXCL8 TENM1 PDGFRB NRAS JAK2
ABL1 ADCY8 PRKAR2B HEXIM1 NF2 PPP2R5B TNFSF15 SRPRB GTPBP4 LYN LTF CDC25B GPS1 ANG BMP2 CHORDC1 TRAF6 ANKRD54 TNFRSF11A CDKN2D CCNL2 ERCC6 TLR9 ADAR CDKN3
DCTN1 CSF1R CHP1 FLT1 ACADVL MAPK8IP3 MAP2K1 SRC FZD8 MBTPS2 PKIA KIT NCK2 EXTL3 ATP6V0D1 MALT1 WNT11 TRPT1 SORL1 LMNA DIRAS2 YIF1A PTPRJ CRK ELP4
MNAT1 HSPB1 LATS2 TLR6 SNF8 VANGL2 MUL1 TAB1 CDKN1C MAPKAPK3 PRKAB1 CCL2 NEURL1 GAB1 CDC25C TSPYL2 NPFFR2 SOCS5 PTPN1 RACK1 NRG3 DAXX F2R PPP2R1A CTDSP2
ADORA2B SPRY2 DRD2 PRKAR1A SDC4 IL1RN TGFBR1 MAP3K5 KLHDC3 MMD2 ZP3 SHC2 DAB2IP DNAJA1 HYOU1 SLC27A1 EMP2 MAP4K5 MAPKAPK5 SRPRA PRLR STK4 ERBB3 MAPK10 MAPK1
MEF2C CD81 CCNB3 ELANE EIF2AK3 MMD DUSP2 MAP3K3 DAB1 MDFI PARK7 HGS ZP4 SPRED3 GOSR2 MYDGF PSEN1 CAMK2N2 NCK1 TSC1 MAP3K20 GCG MBIP IGF2 MAS1
CEBPA NR2F2 ADARB1 RPS27A TGFB3 FAF1 PDIA6 FBXO7 AKT1 HEXIM2 DUSP10 DUSP18 NOD2 PRKCA LAMTOR2 IGF1R CISH PLA2G1B WIPI1 TRAF7 PDIA5 PRKRIP1 AGT PROK2 CACUL1
GHR MAP3K10 TNFRSF10A LRP6 CDK5R1 TAOK1 PTK2 PYDC1 PDGFB FRS2 UNC119 CAV3 ATF3 ELP3 INPP5K DRD4 PDGFA SERPINB3 PXN MAP3K19 TPD52L1 SPDYA PAK1 SPRY1 PRKAR1B
SOD1 CCND2 MAP2K6 HMGCR RELN S1PR2 GRM5 GNG3 TAB2 AXIN1 PARP16 BMP4 CCR7 CIB1 PREB PDE6G RAP1A EZH2 PPM1E TAOK2 KIF14 CKS2 TRIB1 MBTPS1 CBLC
MADD CAV1 SPAG9 PRKACG EPO SASH1 TLR3 CARD14 ZGPAT WNT7B SNX9 WWTR1 IKBKG ZEB2 ADAM9 TNFAIP3 SMG8 HSP90AB1 GADD45G PTK6 AVPI1 GMFB CDK12 ACE LPAR3
RAPGEF4 CASP3 MAP3K21 IRAK1 CRIPAK FGF2 HERC5 DVL2 DUSP5 TESC ADCY2 BCCIP UCHL1 APLP2 HHEX PROX1 FGF1 MAP4K2 KIDINS220 ALS2 CCNQ PDCD4 YWHAB CDK5 CDKN2C
SNX6 APC CSF1 ATF4 APP CCNE1 FKBP14 SMYD3 NPM1 CCNT2 PPM1F NUP62 ITGA1 PRKACB MVP TSC2 PAK3 CENPE SYVN1 EFNA1 CALR GSK3B ADCY3 MAP4K1 CDKN1B
CCNA2 ECT2 CDK5RAP1 TPX2 VEGFA HYAL2 EPHA1 MEN1 CCNE2 ZBTB17 SOCS2 CDK7 ADCY9 GHRL MET MAPRE3 FGF13 FBXW7 ADORA1 WEE2 PRKAG1 WNT5A LRP5 PIK3R6 DOK7
MAPK11 PIK3CB MAP3K6 IL1B MAP3K2 BMP7 DDIT3 DUSP21 CCNY CD4 SOCS6 PPP1R1C PKIG PLK1 UCN CCNT1 MDFIC GBA1 EPGN PKN1 CHI3L1 FGF16 MAP3K7 NHERF1 HRAS
SFRP2 DBF4B SIRT1 CCNH SPRY4 TGFB1 GAS6 PDCD10 CLSPN TNFSF11 UBB STK11 GFPT1 IQGAP1 TRAF2 PRKAA1 SFRP5 PDPK1 ADAM17 TAF7 EIF2S1 CDKN2B LRP8 HGF SLC11A1
RB1 ARFGAP1 CNPPD1 INCA1 JTB SSR1 SFRP1 ABI1 GADD45A C5AR1 FZD10 SOCS7 TXN PYCARD MAP2K7 ATP2B4 CCNYL1 DNAJC3 TLN1 CCN1 CCL5 MAGI3 MST1R FGF18 MAP3K1
CD300A CCNG1 RAPGEF2 NRK DUSP26 CCDC88A MUC20 GREM1 PKMYT1 CCL21 CCNK XBP1 AKT1S1 RGCC PIK3CG WNT3A PROK1 RGS3 YWHAG CDKN1A HSPA2 PLCG1 PKD1 DEPTOR PKIB
DIRAS3 MAP3K11 CCND3 PTK2B LATS1 FZD4 STRADB DUSP4 DUSP6 NOD1 TP73 CRKL MAPK3 RAP2B BAX LRRK2 CSNK2B HIPK3 RGS14 KISS1R MAP3K12 DUSP3 CLU DUSP14 PRKAG2
MAP2K4 DUSP19 SERTAD1 PDE6H FGR DDR2 CRIPTO PKD2 HERPUD1 LPAR2 BIRC7 ERN1 SOCS4 ZNF675 PDE5A CD24 IRAK3 RAPGEF1 SRCIN1 WNK1 CDKN2A GH1 PRKAR2A ADCY1 GNAQ
PRKCD ASNS UBA52 CXXC1 ACSL1 RASGRP1 DLG1 CDK5RAP3 HDGF PPP1R1A RPTOR CCNL1 TRAF4 TFAP4 MAP3K15 TAB3 CDC42 NF1 PIK3R5 CARTPT PDGFC GNAI2 MAPK8IP1 TLR4 PPP2CA
PTPN6 ILK CKS1B NOX4 CAMKK2 TPP1 AKAP13 LAX1 KRAS EGF ADCY5 FZD5 TOM1L1 HTR2B DUSP7 S100A12 IRAK2 CAB39 MARK2 ELP1 DUSP8 HACD3 DUSP16 SYK TGFB2
GTF2H1 GADD45B CDK4 CDC6 PAK2 GPRC5B CCNA1 CDK1 CCNB2 TSG101 DVL1 MLLT1 WFS1 CEP43 LPAR1 COPS8 MAP3K13 MAP2K5 SFN CARD10 INS GRM4 AFAP1L2 ADCYAP1 CCL19
EDN3 ITGB1BP1 CAMK1 EGFR NTRK1 TNF CALCA RGS4 TNFRSF10B PLCE1 PINK1 MAP3K4 DUSP1 DYNAP MAPK14 PILRB AJUBA HTR2A MYOCD DIRAS1 ERRFI1 MOS PTPRC MAGED1 CD74
MAP2K2 GMFG PTEN RALB ADRB2 TRIB3 IBTK TNFRSF4 SOCS1 UBASH3B NCKAP1L TATDN2 DUSP9 SH3BP5 NEK10 C5 ADRA2A CXCR4 CCND1 ACVR2B ADCY4 RAP2C APOE FGF10 TRIB2
PRKAB2 FCER1A DUSP22 ERP29 DUS2 ZFP91 FPR1 ALK NEK1 PPP1R1B PTPN11 CUL7 ADAM8 SESN2 STIL NRG1 C1QTNF2 UBC MAPKAPK2 EIF2AK2 RIPK1 GRM1 KDELR3 PRKACA IQGAP3
RIPK3 ANGPT4 RGS2 SEC31A ADRA2C CEMIP EPHA4 PSMD10 SOCS3 FABP4 ADCY7 TAOK3 ITGB3 CCNC EDN1 SHC1 CDK5R2 CXCL10 DVL3 DBNL MAP2K3 LAT HSPA5 HSP90B1 CSK
CD40 PRKCZ KAT2B EDEM1 SNCA CHRNA3 TGFBR2 CDC25A PAQR3 MAP3K14

Gene set: regulation of protein kinase activity
Any process that modulates the frequency, rate or extent of protein kinase activity. (Gene Ontology, GO_0045859)
Link: http://amigo.geneontology.org/amigo/term/GO:0045859
